Cardio-facio-cutaneous syndrome
Homo sapiens, DisGeNET, curated associations

UMLS: C1275081
Class: Congenital Abnormality

Associated genes (19):
- BRAF (B-Raf proto-oncogene, serine/threonine kinase): score 1.00; CLINGEN, CTD, GENOMICS_ENGLAND, ORPHANET, UNIPROT; 14 papers
- MAP2K1 (mitogen-activated protein kinase kinase 1): score 1.00; CLINGEN, CTD, GENOMICS_ENGLAND, ORPHANET; 10 papers
- KRAS (KRas proto-oncogene, GTPase): score 0.80; CLINGEN, CTD, GENOMICS_ENGLAND, ORPHANET; 12 papers
- MAP2K2 (mitogen-activated protein kinase kinase 2): score 0.80; CLINGEN, CTD, GENOMICS_ENGLAND, ORPHANET; 13 papers
- HRAS (HRas proto-oncogene, GTPase): score 0.57; CLINGEN, CTD; 1 papers
- PTPN11 (protein tyrosine phosphatase non-receptor type 11): score 0.57; CLINGEN, CTD; 2 papers
- NRAS (NRAS proto-oncogene, GTPase): score 0.50; CLINGEN, GENOMICS_ENGLAND; 4 papers
- RAF1 (Raf-1 proto-oncogene, serine/threonine kinase): score 0.33; CLINGEN; 1 papers
- SOS1 (SOS Ras/Rac guanine nucleotide exchange factor 1): score 0.33; CLINGEN; 7 papers
- SHOC2 (SHOC2 leucine rich repeat scaffold protein): score 0.31; CLINGEN; 1 papers
- PPP1CB (protein phosphatase 1 catalytic subunit beta): score 0.30; CLINGEN; 0 papers
- RASA1 (RAS p21 protein activator 1): score 0.30; CLINGEN; 0 papers
- RASA2 (RAS p21 protein activator 2): score 0.30; CLINGEN; 0 papers
- RIT1 (Ras like without CAAX 1): score 0.30; CLINGEN; 0 papers
- RRAS (RAS related): score 0.30; CLINGEN; 0 papers
- SOS2 (SOS Ras/Rho guanine nucleotide exchange factor 2): score 0.30; CLINGEN; 0 papers
- LZTR1 (leucine zipper like post translational regulator 1): score 0.30; CLINGEN; 0 papers
- MRAS (muscle RAS oncogene homolog): score 0.30; CLINGEN; 0 papers
- A2ML1 (alpha-2-macroglobulin like 1): score 0.30; CLINGEN; 0 papers
